Voltage-gated potassium channel Kv7.4 (KCNQ4)
Therapeutic Target Database, literature-reported target

Gene: KCNQ4
Synonyms: Voltage-gated potassium channel subunit Kv7.4; Potassium channel alpha subunit KvLQT4; KQT-like 4; KCNQ4
Class: Voltage-gated ion channel
Function: Probably important in the regulation of neuronal excitability. May underlie a potassium current involved in regulating the excitability of sensory cells of the cochlea. KCNQ4 channels are blocked by linopirdin, XE991 and bepridil, whereas clofilium is without significant effect. Muscarinic agonist oxotremorine-M strongly suppress KCNQ4 current in CHO cells in which cloned KCNQ4 channels were coexpressed with M1muscarinic receptors.

Drugs by highest clinical status
Investigative: NC00075159 (activator); ML213 (activator); (S)-N-[1-(3-morpholin-4-yl-phenyl)-ethyl]-3-phenyl-acrylamide (activator); zinc pyrithione (activator); XE991 (blocker (channel blocker)); PIP2 (activator); [14C]TEA (blocker (channel blocker))
